Organism: Mus musculus
Source: RegNetwork

Targets (1):
- Rpgrip1l (Rpgrip1-like)

Regulator: Kank2 (KN motif and ankyrin repeat domains 2)
